Organism: Gallus gallus
Source: Gene Ontology annotations
Aspect: biological process
Evidence codes: IEA electronic annotation

Genes annotated directly: involved in, IEA (6):
- DSCAM (DS cell adhesion molecule)
- TUBB3 (tubulin, beta 3 class III)
- UNC5A (unc-5 netrin receptor A)
- UNC5B (unc-5 netrin receptor B)
- UNC5C (unc-5 netrin receptor C)
- UNC5D (unc-5 netrin receptor D)

GO term: netrin-activated signaling pathway
The series of molecular signals initiated by the binding of a netrin protein to its receptor on the surface of the target cell, and ending with the regulation of a downstream cellular process, e.g. transcription. Netrins can act as chemoattractant signals for some cells and chemorepellent signals for others. Netrins also have roles outside of cell and axon guidance.
Identifier: GO:0038007
Synonyms: netrin signaling pathway; netrin-activated signal transduction pathway; netrin-activated signalling pathway; netrin-mediated signaling pathway
Parent terms: is a cell surface receptor signaling pathway
